Organism: Homo sapiens
Source: miEAA, NPInter mature

microRNAs (20):
hsa-miR-522-3p, hsa-miR-1283, hsa-miR-381-3p, hsa-miR-17-3p, hsa-miR-1321, hsa-miR-30c-2-3p, hsa-miR-1184, hsa-miR-3153, hsa-miR-217-5p, hsa-miR-30b-3p, hsa-miR-224-3p, hsa-miR-548l, hsa-miR-509-3-5p, hsa-miR-30c-1-3p, hsa-miR-1252-5p, hsa-miR-149-3p, hsa-miR-1205, hsa-miR-300, hsa-miR-509-3p, hsa-miR-657

microRNA set: RBM22
